Melampsora lini: curated Gene Ontology annotations
Source: UniProt-GOA
Evidence codes: EXP inferred from experiment

(2E,6E)-farnesyl diphosphate synthase activity (molecular function, GO:0004337)
- GGDPS (Geranylgeranyl pyrophosphate synthase): enables, EXP PMID:32913319

(E)-beta-ocimene synthase activity (molecular function, GO:0034768)
- ILTPS2 (IDS-like terpene synthase 2): enables, EXP PMID:32913319

alpha-farnesene synthase activity (molecular function, GO:0052578)
- ILTPS2: enables, EXP PMID:32913319

dimethylallyltranstransferase activity (molecular function, GO:0004161)
- GGDPS: enables, EXP PMID:32913319

geranylgeranyl diphosphate synthase activity (molecular function, GO:0004311)
- GGDPS: enables, EXP PMID:32913319
